CEBPD (CCAAT enhancer binding protein delta)
Homo sapiens, ChEA3 tissue library, other lower GI

Content: genes co-expressed with the factor in samples of this tissue

Co-expressed genes (300):
JUNB, JUND, LMNA, MAFF, ZFP36, C11orf96, KLF2, NR4A1, CEBPB, BCL3, SBNO2, TNFAIP2, FOSB, ATF3, PPP1R15A, TRIM47, DSTN, PER1, HLA-E, DUSP1, CST3, CTSG, EGR1, MIDN, NFKB2,
CSRNP1, YBX3, IRF1, RP11-761N21.2, HDC, IER3, KLF6, CLCF1, DUSP8, TPSAB1, CCN1, REXO1, NR4A3, RP11-96J15.1, ZC3H12A, MAFK, BRI3, R3HDM4, USP9YP2, VWA1, PACS2, TRIP10, CH507-42P11.8, TAGLN2, MAS1L,
PCSK7, NNMT, ITIH5, DHRS3, LTBR, TNFRSF1A, IL4R, CLTB, TPSB2, NUPR1, DPP9, CCL2, PLEKHM2, MYO1C, GNB2, ARPC1B, PITPNM1, RTP5, MAP3K14, SHROOM1, C2CD4B, TMEM259, CPA3, TECPR1, ITPKC,
DPT, AC234582.2, GSDMD, SOCS3, EGR2, ARHGDIA, FBXW5, BTG2, TYMP, CLDN3, MKNK2, PIM1, EIF1, DMWD, GPX1, MT2A, LIMS2, NFATC1, PIM3, ADCYAP1, RPL6P5, ZC3H3, PNPLA2, NFKBID, DUSP23,
AP2A2, RPL7P55, PFKP, CSF1, ADAMTS4, MAS1LP1, SIPA1, PRKD2, TSPAN15, SCAMP2, APBA3, EGR3, CMA1, ACKR1, MGAT1, PLAAT4, TAPBP, AOC3, FAM193B, CXCL2, CXCL14, ABHD17A, HES4, RNF122, CENPB,
HSPB8, HELZ2, DNM1P28, IRX3, CASZ1, GBP2, KDM6B, CDA, KRT7, FLOT1, TNK2, INF2, FAM20C, ARID5A, PLAAT3, TLNRD1, HSF1, OGFR, UNC93B1, MT1H, SELENOS, ABCB8, RELA, TOM1, MEGF6,
MT1M, PLXNB3, MAF1, CDIPT, GADD45B, EFNA1, MVP, MTG2, AC010492.4, HMX1, APOL1, GUK1, MFAP5, YPEL3, TSPO, PLA2G2A, SPPL2B, C4BPA, CLUH, DDX27, SIGIRR, WIPI2, GALR2, LSR, PPP1R14B,
FAM50A, TNXB, HLA-C, GEM, SOX18, COL18A1, ZNFX1, SH3BP2, RNPEPL1, ZNF768, HBEGF, CCDC107, CARD19, A4GALT, NFKBIA, ZNF598, MAP3K3, ID1, MT1G, MED25, CORO1B, SLC16A3, RNF10, FAM131A, PKN1,
FKBP8, MYL6, DEPP1, BRD4, PLEKHM1P1, TLE5, RBCK1, OPRD1, TRIB1, TRABD, PNPLA6, HLA-A, CAPN10, GNAI2, NR1H2, EDN1, ICAM1, PSD4, S100A1, GAST, PRRG3, RELB, MARCHF2, ULK3, HAS1,
GGT1, SLC38A10, EML3, DDRGK1, TAFAZZIN, IER2, TNFSF10, MTHFR, CAPN1, SLPI, SH2D3A, HSD3B7, UBXN6, JUN, CYBC1, PSMB10, CLDN4, GIGYF1, METRNL, HYAL2, KMT2B, PSD, FASTK, HAGH, ATG9B,
PDLIM7, TBC1D2, EMP1, SART1, MFSD12, PRIMA1, GPR108, TNFAIP3, GSN, UBE2J2, CNGA3, CD209, LY6G5B, SLC12A7, VAMP2, MED16, RCAN1, CLASRP, AC255361.1, SELENOO, GPX4, MAP2K7, MAP3K11, DAGLB, MAP7D1,
ZNF688, GPR17, GRAMD1A, TLCD2, MT1E, WDR13, CRY2, ELL, FO538757.1, ESAM, IDH2, E4F1, MUM1, MEOX1, CLPTM1L, TPSD1, CDK2AP2, PDGFB, CSNK1D, RPL30P4, SPEM2, NPEPL1, BRD9, ARRDC2, MRNIP
